Tfap2c (transcription factor AP-2, gamma) (part 1 of 8)
Mus musculus, UniBind robust binding sites

Method: ChIP-seq peaks with a well-placed motif match, within 1000 bases of a transcription start site; from most of the collection's experiments

Genes with a site, most supported first (21205):
Lypla1, Gm37988, Tcea1, Pcmtd1, Sgk3, Snhg6, Ppp1r42, ENSMUSG00000095780, Cspp1, Arfgef1, Slco5a1, Ncoa2, Lactb2, Sbspon, 4930444P10Rik, Rdh10, Stau2, Ube2w, Gm38342, Efhc1, Tram2, Gm28287, Sdhaf4, ENSMUSG00000102495, Fam135a,
Gm37580, Phf3, Ptp4a1, Bag2, Zfp451, Dst, Mir5103, ENSMUSG00000102336, ENSMUSG00000101223, Arhgef4, Smim39, Hs6st1, Kansl3, Cnnm3, Ankrd39, Sema4c, ENSMUSG00000087589, Tmem131, Inpp4a, ENSMUSG00000102231, Mgat4a, Tsga10, Gm26805, Eif5b, Txndc9,
Rev1, Tbc1d8, Cnot11, Rnf149, Map4k4, ENSMUSG00000041878, Tgfbrap1, AI597479, Fhl2, Nck2, Uxs1, Tpp2, Tex30, Ercc5, Slc40a1, Gm37535, Myo1b, Gm31812, Gls, Mfsd6, Inpp1, Hibch, Akap19, Osgepl1, Stk17b,
Gtf3c3, Coq10b, ENSMUSG00000103030, Mars2, Satb2, ENSMUSG00000087022, Spats2l, Aox1, Bzw1, Gm20257, Stradb, Trak2, Fzd7, Sumo1, Bmpr2, Fam117b, Wdr12, Nbeal1, Cyp20a1, Abi2, Raph1, Nrp2, Fastkd2, Mdh1b, Fzd5,
ENSMUSG00000102140, Idh1, Pikfyve, Ikzf2, Bard1, Atic, Mreg, ENSMUSG00000094655, Gpbar1, Aamp, Pnkd, Tmbim1, Ctdsp1, Zfp142, Bcs1l, Ttll4, Wnt6, Cnppd1, Retreg2, Zfand2b, Ankzf1, Atg9a, A630095N17Rik, Dnajb2, Dnpep,
Speg, Chpf, Tmem198, Obsl1, Inha, Wdfy1, ENSMUSG00000104497, Serpine2, Cul3, Irs1, Agfg1, ENSMUSG00000093782, Slc19a3, Dner, Mir5126, Trip12, Fbxo36, Cab39, Itm2c, B3gnt7, Gm28626, Nucleolin, ENSMUSG00000073627, Ptma, Gigyf2,
Atg16l1, Dgkd, Hjurp, Arl4c, Sh3bp4, Agap1, Ackr3, Cops8, Rab17, Gm28199, Lrrfip1, Ube2f, Hes6, Per2, Ift54, Asb1, Hdac4, Cops9, Gpc1, Dusp28, Gpr35, Sned1, Pask, Ppp1r7, Hdlbp,
Septin2, Sept2, Farp2, Stk25, Gm28536, Thap4, Atg4b, Dtymk, Ing5, Pam, Relch, Pign, Zcchc2, Gm7160, Vps4b, Dsel, Tfcp2l1, Ralb, Epb41l5, Dbi, 3110009E18Rik, Htr5b, Mgat5, Ccnt2, 2900009J06Rik,
Rab3gap1, Zranb3, R3hdm1, Mcm6, Pfkfb2, Gm29427, Mapkapk2, Eif2d, Slc41a1, Nucks1, Elk4, Lemd1, Nuak2, Dstyk, Mdm4, Gm29257, Pik3c2b, Snrpe, Tmem183a, Cyb5r1, Rabif, Ppp1r12b, Arl8a, Rnpep, Shisa4,
Ipo9, Nav1, Csrp1, Phlda3, Tmem9, Ddx59, 9230116N13Rik, ENSMUSG00000097448, Nek7, Cdc73, Uchl5, Ro60, Gm29170, Rgs2, Ivns1abp, ENSMUSG00000100954, Swt1, Trmt1l, Rnf2, 1700025G04Rik, Colgalt2, Lamc2, Lamc1, Dhx9, Glul,
Teddm2, Mir8114, Gm9530, Xpr1, Acbd6, Lhx4, Qsox1, Cep350, ENSMUSG00000102833, Tdrd5, ENSMUSG00000103705, Soat1, Abl2, Fam20b, Ralgps2, ENSMUSG00000101905, ENSMUSG00000049881, Rasal2, Rc3h1, Zbtb37, Gas5, Gm26224, Prdx6, Prrc2c, Mettl18,
Firrm, Slc19a2, Nme7, Blzf1, Atp1b1, Tiprl, Mpc2, Dcaf6, Mpzl1, Tada1, Fam78b, Uck2, ENSMUSG00000102909, Uap1, Gm37748, Olfml2b, Mpz, Sdhc, Tomm40l, Dedd, F11r, Alyref2, ENSMUSG00000091993, ENSMUSG00000094668, Vangl2,
Igsf8, Igsf9, Tagln2, Opn3, Chml, Cep170, Sdccag8, Akt3, Adss2, 4930527J03Rik, Cox20, ENSMUSG00000086350, Hnrnpu, Sccpdh, Ahctf1, ENSMUSG00000073486, Cdc42bpa, Psen2, Gm31728, Itpkb, ENSMUSG00000055676, Parp1, Lin9, Acbd3, H3f3a,
H3f3aos, Sde2, Nvl, Cnih4, Wdr26, Cnih3, Gm5533, Enah, Srp9, Trp53bp2, ENSMUSG00000073482, Capn2, Tlr5, Disp1, Mia3, Dusp10, 1700056E22Rik, Slc30a10, Gm2061, Gm26169, Ptpn14, Gm37422, Smyd2, Angel2, Flvcr1,
Batf3, Ppp2r5a, Ints7, Dtl, Slc30a1, 1700034H15Rik, Rcor3, Sertad4, Gm15867, Syt14, A330023F24Rik, Gm16897, Mthfd1l, Akap12, Zbtb2, Rmnd1, Dcph1, Ccdc170, Fbxo5, Mtrf1l, Lats1, Ginm1, Ppil4, Tab2, Sash1,
Stxbp5, ENSMUSG00000112146, Shprh, Epm2a, Utrn, B230208H11Rik, Stx11, Ltv1, Phactr2, Adgrg6, ENSMUSG00000111888, Txlnb, Heca, Abracl, Reps1, Nhsl1, Perp, Tnfaip3, Ifngr1, Map3k5, Map7, Bclaf1, ENSMUSG00000069713, Tbpl1, LOC139637970,
Rps12, Gm23130, Moxd1, Arg1, ENSMUSG00000112758, Epb41l2, Ptprk, Cenpw, Trmt11, Hint3, Ncoa7, Rnf217, Rwdd1, Gm48045, Dse, Hdac2, Tube1, Fam229b, Fyn, Gm16364, Traf3ip2, Rev3l, Traf3ip2os1, Slc16a10, Cdk19,
ENSMUSG00000038491, Wasf1, Cdc40, Zbtb24, Cd164, Cep57l1, Sesn1, Afg1l, Snx3, Pdss2, Mtres1, Cd24a, ENSMUSG00000111377, Qrsl1, Rtn4ip1, Crybg1, ENSMUSG00000075162, Atg5, Popdc3, Gm15934, Dcbld1, Gopc, Gm47580, Nus1, Asf1a,
Mcm9, Man1a, Gm16998, Tbc1d32, Gm36595, Hsf2, 4930467K11Rik, Lims1, Ranbp2, Ccdc138, Edar, Sh3rf3, ENSMUSG00000055958, Septin10, Sowahc, Gm53043, Mcu, ENSMUSG00000071280, Micu1, Anapc16, Ascc1, Psap, Vsir, Slc29a3, ENSMUSG00000112592,
Unc5b, Sgpl1, Adamts14, Pald1, Nodal, Eif4ebp2, Tspan15, Vps26a, Kifbp, ENSMUSG00000105203, Ddx50, Stox1, Dna2, Rufy2, Hnrnph3, Pbld2, Sirt1, Dnajc12, Ctnna3, Reep3, Jmjd1c, Ado, Rtkn2, Arid5b, Ank3,
Slc16a9, ENSMUSG00000037747, Bicc1, Tfam, Ube2d1, Cisd1, Ipmk, Zwint, Gnaz, Rab36, Bcr, Specc1l, Snrpd3, Gucd1, Lrrc75b, Ddt, Gstt3, Gm20441, Derl3, Mmp11, Chchd10, Zfp280b, Pcbp3, Pofut2, Gm10941,
Pttg1ip, Sumo3, Gm49325, Ube2g2, Lrrc3, Icosl, Agpat3, Gm47992, Pdxk, Syde1, ENSMUSG00000112021, Plpp2, Mier2, Tpgs1, Cdc34, Bsg, Gm25794, Hcn2, Rnf126, Fstl3, Palm, Misp, Ptbp1, E130317F20Rik, Med16,
ENSMUSG00000095023, Kiss1r, R3hdm4, Cnn2, Gpx4, Sbno2, Stk11, Cbarp, Atp5f1d, Cirbp, Pwwp3a, Gamt, Rps15, Pcsk4, Reep6, ENSMUSG00000084658, Mbd3, Uqcr11, Tcf3, ENSMUSG00000089228, Rexo1, Klf16, Abhd17a, Gm29093, Adat3,
Scamp4, Csnk1g2, Btbd2, Mob3a, Izumo4, Ap3d1, Oaz1, Sppl2b, Lsm7, Gng7, Slc39a3, Sgta, Map2k2, Zbtb7a, Apba3, Mrpl54, Cactin, Gipc3, Mfsd12, Fzr1, Dohh, Celf5, Gna15, Gna11, Tle6,
BC025920, Sirt6, Gm10778, AU041133, Hcfc2, Nfyb, Txnrd1, Gm38560, Chst11, Slc41a2, Gm47962, Tcp11l2, Ric8b, Fhl4, Tmem263, Prdm4, Ascl4, Fbxo7, ENSMUSG00000097692, ENSMUSG00000054027, Ascl1, Nup37, Parpbp, Washc3, Dram1,
Gnptab, Chpt1, Utp20, Scyl2, 1500026H17Rik, Ikbip, Apaf1, Tmpo, Nedd1, Cdk17, Elk3, Lta4h, Hal, Ntn4, Fgd6, Vezt, Gm49628, Nr2c1, Tmcc3, Gm48882, Socs2, Ube2n, Nudt4, Eea1, Btg1,
Atp2b1, Poc1b, Galnt4, Gm48768, Kitl, Ccdc59, Mettl25, Ppp1r12a, Gm36283, E2f7, Csrp2, Zdhhc17, Osbpl8, Bbs10, Nap1l1, Phlda1, Tbc1d15, Rab21, ENSMUSG00000112301, Zfc3h1, Ptprb, Kcnmb4, Kcnmb4os2, Cnot2, Gm31593,
Rab3ip, ENSMUSG00000112627, Frs2, Cpm, Mdm2, Slc35e3, Rap1b, Saxo6, Cand1, Grip1, Llph, Gm15910, Msrb3, ENSMUSG00000086522, Rassf3, Tbk1, Xpot, Kics2, Srgap1, Rxylt1, Mirlet7i, ENSMUSG00000112237, Mon2, Usp15, ENSMUSG00000099088,
Gm4129, Lrig3, Atp23, Ctdsp2, Cdk4, Tspan31, A730063M14Rik, B4galnt1, Arhgef25, Dtx3, Pip4k2c, Kif5a, Dctn2, R3hdm2, Nxph4, Lrp1, Naca, Ptges3, Baz2a, Gls2, Spryd4, Timeless, Cs, Coq10a, Rnf41,
Smarcc2, Mir8105, Myl6b, Esyt1, Gm29585, Pa2g4, Ikzf4, Rab5b, Cdk2, Pym1, Dnajc14, Ormdl2, Sarnp, Gdf11, Cd63, Bloc1s1, Itga7, Drg1, Limk2, Morc2a, Tug1, Tcn2, Mtfp1, Sec14l2, Lif,
Ascc2, Nf2, Ap1b1, Gas2l1, Emid1, Kremen1, Znrf3, Xbp1, Urgcp, Ube2d-ps, Polm, Nudcd3, A730071L15Rik, Ppia, ENSMUSG00000086839, Purb, Snora9, Snhg15, Ccm2, Gm24000, Tbrg4, Tns3, Fignl1, Ppp3r1, Meis1,
Spred2, Actr2, Rab1a, Slc1a4, Sertad2, Lgalsl, Gm12037, Ugp2, Gm12043, B3gnt2, ENSMUSG00000092626, Zrsr1, Commd1, Commd1b, Usp34, Ahsa2, 1700030C12Rik, Gm47279, Rel, Papolg, ENSMUSG00000084769, Rps27a, Clhc1, Rtn4, Eml6,
Gm8098, Psme4, Rhbdf1, Nprl3, Ubtd2, Npm1, ENSMUSG00000073052, Pank3, Rnf145, Adam19, Cyfip2, Zfp62, Mgat1, Cnot6, Gfpt2, Rnf130, Mgat4b, Gm26542, Maml1, Canx, Hnrnph1, Hnrnpab, Nhp2, N4bp3, D930048N14Rik,
Sec24a, Ube2b, Gm12204, Cdkl3, Ppp2ca, ENSMUSG00000093006, Vdac1, 9530068E07Rik, Aff4, ENSMUSG00000054450, Kif3a, A430108G06Rik, Mir7671, Irf1, Slc22a5, Slc22a21, P4ha2, Anxa6, Ccdc69, Gm2a, Sparc, Atox1, G3bp1, Galnt10, Sap30l,
2010001A14Rik, Hand1, Larp1, Cnot8, Zfp672, ENSMUSG00000087347, Gm12258, 2810021J22Rik, Trim11, 2310058D17Rik, Arf1, Wnt3a, Snap47, Jmjd4, Flcn, ENSMUSG00000087249, Cops3, Nt5m, Med9, Med9os, Rasd1, 4930412M03Rik, Alkbh5, Llgl1, Flii,
Mief2, Mir5100, Natd1, Usp22, Aldh3a2, Gm45605, Epn2, Sack1g, Prpsap2, Ulk2, Akap10, Specc1, Zswim7, Ttc19, Pigl, Ncor1, Cenpv, ENSMUSG00000085748, Trpv2, Lrrc75a, Mmgt2, Tvp23b, Pmp22, Map2k4, Adprm,
Sco1, Usp43, ENSMUSG00000055134, Ccdc42, Myh10, Rangrf, Borcs6, ENSMUSG00000072809, Per1, 9130213A22Rik, Sat2, Fxr2, Sox15, Eif4a1, Senp3, Tnfsf13os, Zbtb4, Chrnb1, Nlgn2, Plscr3, Kctd11, Acap1, Txndc17, 4933427D14Rik, Gm57849,
Smtnl2, Spns2, Ube2g1, Mnt, Sgsm2, Srr, Smg6, Ovca2, Rtn4rl1, Wdr81, Rilp, Mir3971, Myo1c, Crk, Rph3al, Rflnb, Tlcd3a, Abr, Cpd, Coro6, Ankrd13b, Git1, Myo18a, Dhrs13, Dhrs13os,
Eral1, Fam222b, Tlcd1, Mir7653, Supt6, Sdf2, Bltp2, Slc46a1, Ift20, Tnfaip1, Tmem97, Ksr1, Wsb1, Nf1, ENSMUSG00000084969, Mir193a, Tefm, Adap2, Rnf135, 5730455P16Rik, Cdk5r1, Cct6b, Zfp830, Lig3, Gm11423,
Taf15, Hnf1b, Synrg, Dusp14, Aatf, Mrm1, Myo19, Pigw, Usp32, Appbp2, Appbp2os, Ppm1d, Med13, Rnft1, Tubd1, Rps6kb1, Cltc, Dhx40, Mmd, Utp18, Mbtd1, Nme2, Spag9, Tob1, Luc7l3,
Abcc3, Epn3, Samd14, Itga3, Dlx4, Kat7, Gm11520, Fam117a, Gm11521, Spop, Nxph3, Zfp652, Zfp652os, Phospho1, ENSMUSG00000085578, 4833417C18Rik, Gm37179, Snf8, Ube2z, Atp5mc1, Hoxb9, Copz2, Mir152, Sp2, Tbkbp1,
Kpnb1, Socs7, ENSMUSG00000085586, ENSMUSG00000093004, Pcgf2, Pip4k2b, Mir8102, Lasp1, Fbxo47, Gm11630, Fbxl20, Stard3, 1700003D09Rik, Erbb2, Psmd3, Gm12359, Casc3, Rapgefl1, Tns4, Smarce1, Krtap2-4, Eif1, Acly, Odad4, Cnp,
Hspb9, Stat3, Atp6v0a1, Naglu, Retreg3, Tubg1, Tubg2, Plekhh3, Wnk4, Rnd2, Nbr1, Brca1, Etv4, Mpp2, Lsm12, Hrob, Atxn7l3, Ubtf, Slc25a39, Grn, Plcd3, Acbd4, Hexim1, Map3k14, ENSMUSG00000078635,
Plekhm1, Rprml, Kansl1, Myl4, Tanc2, Limd2, ENSMUSG00000075480, Strada, Ddx42, Ccdc47, Smarcd2, Tex2, Polg2, Smurf2, ENSMUSG00000099125, 1810010H24Rik, Bptf, Nol11, Pitpnc1, Prkca, Cep112, Axin2, Gna13, Gm11696, Amz2,
Slc16a6, Arsg, Fam20a, Abca5, ENSMUSG00000087259, Sstr2, Cog1, Vcf1, Cpsf4l, Ttyh2, Gprc5c, Nat9, Slc38a12, Hid1, Mrpl58, Slc16a5, ENSMUSG00000085651, Armc7, Jpt1, Sumo2, Gga3, Mrps7, Grb2, Tmem94, Caskin2,
Unc13d, Trim47, Trim65, Fbf1, Rnf157, Prpsap1, Ube2o, Prcd, St6galnac2, Mxra7, Septin9, Gm11729, Tnrc6c, Gm11724, Afmid, Tk1, Pgs1, Cyth1, Usp36, Engase, Ccdc40, Tbc1d16, Gaa, Eif4a3, Endov,
A930037H05Rik, Chmp6, Baiap2, Gm11767, Cep131, Slc38a10, ENSMUSG00000085636, Faap100, Slc25a10, ENSMUSG00000086929, P4hb, Arhgdia, ENSMUSG00000102881, Alyref, Anapc11, Notum, Aspscr1, Fasn, Slc16a3, Tex19.1, Ogfod3, Hexd, Fn3krp, Zfp750, Kif3c,
Dtnb, Dnmt3a, Fkbp1b, Atad2b, Rhob, Laptm4a, Matn3, Smc6, Gen1, Cyria, Platr19, Mycn, Mir6387, E2f6, Gm36495, Rock2, Slc66a3, Atp6v1c2, Nol10, ENSMUSG00000114024, Odc1, Hpcal1, Gm49326, Gm9229, Zfp996,
Gm48525, ENSMUSG00000113570, Gm49697, 1700030C10Rik, Asap2, Grhl1, Klf11, Rrm2, Mboat2, 2900060N12Rik, Kidins220, ENSMUSG00000113774, Id2, Rps7, Lamb1, Cbll1, Gm29541, Hbp1, Prkar2b, Ccdc71l, Nampt, Crppa, ENSMUSG00000091007, Arl4a, Arl4aos,
Dnajb9, Mir5627, Strn3, Ap4s1, Arhgap5, Sptssa, Eapp, Cfl2, ENSMUSG00000113209, Baz1a, Nfkbia, Brms1l, Mipol1, Prps1l3, Sec23a, Mia2, Fbxo33, Gm527, Fkbp3, Mis18bp1, Lrr1, Mgat2, Rpl36al, 9330151L19Rik, Gm49383,
Klhdc1, Klhdc2, Vcpkmt, Atl1, Map4k5, Sav1, Nin, Pygl, F730035M05Rik, Actr10, Arid4a, 3110056K07Rik, Timm9, 2700049A03Rik, Daam1, Rtn1, Pcnx4, Ppm1a, Six4, Cdc50b, Prkch, Gm8075, ENSMUSG00000087700, Ppp2r5e, Syne2,
Zbtb25, Zbtb1, Hspa2, 4930426I24Rik, Mir5135, AI463170, Sptb, Fntb, Rab15, Max, Fut8, ENSMUSG00000112150, Gphn, Gm48226, Atp6v1d, Eif2s1, Plekhh1, Gm47752, ENSMUSG00000112545, ENSMUSG00000097729, Gm47767, Actn1, Gm47766, Cox16, Map3k9,
ENSMUSG00000113303, Pcnx1, Sipa1l1, Gm48242, Dpf3, Dcaf4, Rbm25, Acot2, Acot1, Dnal1, Mideas, Zfp410, Gm47484, Isca2, Npc2, Ltbp2, Ylpm1, Rps6kl1, Pgf, Acyp1, Jdp2, Gm47863, Flvcr2, Angel1, Irf2bpl,
Cipc, Gstz1, Pomt2, Ism2, Gtf2a1, Gm8378, Galc, Gm47439, Spata7, Ptpn21, Zc3h14, Foxn3, Nrde2, Gm10433, Gm48296, Calm1, Ttc7b, Ppp4r3a, D130020L05Rik, Atxn3, Cpsf2, Ndufb1, Rin3, Lgmn, Itpk1,
Lyset, Moap1, Ppp4r4, Dicer1, Clmn, Syne3, Glrx5, ENSMUSG00000088789, ENSMUSG00000113722, Gm47796, Ak7, Papola, Ccnk, Setd3, Ccdc85c, Cyp46a1, Evl, Degs2, Slc25a29, Slc25a47, Ppp2r5c, Dync1h1, Gm35558, Hsp90aa1, Wdr20,
Zfp839, Tecpr2, Cinp, Rcor1, Traf3, Cdc42bpb, Exoc3l4, ENSMUSG00000097081, Eif5, Mark3, 2810029C07Rik, Ckb, Trmt61a, Klc1, Zfyve21, Xrcc3, Ppp1r13b, 5033406O09Rik, Inf2, Adss1, Siva1, Akt1, ENSMUSG00000103898, Cdca4, Jag2,
Brf1, 9230104M06Rik, Pacs2, Dync2i1, Esyt2, Gm48079, Ncapg2, D430020J02Rik, Sp4, Gdi2, Net1, Larp4b, Zmynd11, Mtr, Heatr1, Lgals8, Ero1b, B3galnt2, Tbce, Mplkip, Sugct, Cdk13, Rala, ENSMUSG00000113528, Stard3nl,
Gm42683, Elmo1, Trim27, Zkscan3, Zkscan8, H4c9, Zfp322a, H4c1, H3c1, Gmnn, Acot13, Tdp2, D130043K22Rik, Aldh5a1, ENSMUSG00000086448, E2f3, Mboat1, Foxf2, ENSMUSG00000098266, Wrnip1, D930007J09Rik, Serpinb6b, Serpinb6a, 1110046J04Rik, Ripk1,
Pxdc1, Gm15908, Eci2, Cdyl, Fars2, Lyrm4, Gm29458, Gm47732, Gm47734, Rreb1, Riok1, Cage1, Dsp, ENSMUSG00000103789, Gcnt2, ENSMUSG00000114662, Pak1ip1, A730081D07Rik, Tmem14c, Mak, Smim13, Nedd9, Tmem170b, Hivep1, Phactr1,
Gfod1, Sirt5, Nol7, Mcur1, Cd83, Gm33195, Dtnbp1, Gmpr, Nup153, Kif13a, Tpmt, Kdm1b, Dek, ENSMUSG00000114681, Rnf144b, Id4, ENSMUSG00000097375, ENSMUSG00000095214, Ptpdc1, Fam120a, Ninj1, Card19, Fgd3, Cenpp, Nol8,
Fbxw17, Spin1, Cks2, Secisbp2, Diras2, Ror2, Gm48548, Sfxn1, Gm48623, Thoc3, Cltb, Rnf44, Tspan17, Fgfr4, Nsd1, Grk6, Prr7, Dbn1, Fam193b, B230219D22Rik, Txndc15, Macroh2a1, Hnrnpa0, Idnk, Gm48295,
Gkap1, Kif27, Hnrnpk, Rmi1, ENSMUSG00000021557, ENSMUSG00000114526, Tut7, ENSMUSG00000114354, Gas1, Gm47585, Fancc, Ptch1, ENSMUSG00000102282, Ercc6l2, Zfp367, Gm47513, Habp4, Cdc14b, Ctsl, Cdk20, ENSMUSG00000113696, Slc71a2, Ptdss1, Mterf3, Zfp748,
9430065F17Rik, Zfp493, Zfp273, Adcy2, ENSMUSG00000113121, Ice1, Irx2, ENSMUSG00000093587, Lpcat1, Tert, Slc12a7, Tppp, Gm15912, Pdcd6, Cast, Rhobtb3, Mctp1, Arrdc3, ENSMUSG00000089827, 9330111N05Rik, Gm4211, Lysmd3, Polr3g, Mblac2, Cetn3,
ENSMUSG00000097793, Tmem161b, A230107N01Rik, Ccnh, Rasa1, ENSMUSG00000089940, Rasgrf2, Ankrd34b, Zfyve16, Cmya5, Homer1, Jmy, Lhfpl2, Scamp1, Tbca, Wdr41, F2rl1, F2r, Poc5, Polk, Cert1, Gm48133, Hmgcr, Fam169a, Hexb,
Enc1, Ankra2, Utp15, Fcho2, Tnpo1, Ptcd2, Mrps27, Ocln, Marveld2, Rad17, ENSMUSG00000052293, ENSMUSG00000078941, Cenph, Slc30a5, Gm47533, Pik3r1, Erbin, Nln, Sgtb, Zswim6, Smim15, Rab3c, Gpbp1, Mier3, Gm15287,
Il6st, Plpp1, Ccno, Snx18, Arl15, Pelo, Gm10734, Itga1, Gm49395, Emb, Gm17509, Nnt, ENSMUSG00000116207, Zbtb35, ENSMUSG00000072723, Gm26661, Flnb, Pdhb, Kctd6, Cfap20dc, 4930455B14Rik, Cep15, Gm49355, Atxn7, Thoc7,
Oxsm, Ngly1, Top2b, Nr1d2, Rtraf, Saysd1, Ecd, Fam149b, Mrps16, Ppp3cb, 1810062O18Rik, Camk2g, Gm30108, Vcl, Adk, Kat6b, Vdac2, Dlg5, Gm26660, Zmiz1, Gm47920, Zcchc24, Anxa11, 4933413J09Rik, Il17rd,
Arhgef3, Gm49616, Il17rb, Chdh, Dcp1a, Tkt, Glt8d1, Spcs1, Uqcc5, Nt5dc2, Nisch, Bap1, Phf7, Ankrd28, Dph3, Oxnad1, Mapk8, Glud1, Shld2, Bmpr1a, Gm49024, Ccser2, Sh2d4b, Gm15765, Txndc16,
Gpr137c, Ero1a, Psmc6, Fermt2, 4930527F14Rik, Gm41144, Ddhd1, Mir5131, Cgrrf1, ENSMUSG00000061510, Samd4, ENSMUSG00000115100, Gm10371, Gm49132, Gch1, Wdhd1, Socs4, Gm49150, Fbxo34, Atg14, Ktn1, ENSMUSG00000021846, Ap5m1, Exoc5, Naa30,
Ttc5, Osgep, Apex1, Pip4p1, Gm49342, Pnp, Zfp219, Hnrnpc, Supt16, ENSMUSG00000097533, Chd8, Gm43766, Tox4, Rab2b, Mettl3, Slc7a7, Ajuba, 4931414P19Rik, Acin1, Ppp1r3e, Slc22a17, Efs, Zfhx2, Pck2, Dcaf11,
ENSMUSG00000053588, Emc9, Irf9, Rec8, Tm9sf1, Gm49747, Gmpr2, Nedd8, Tinf2, Gm49067, Tgm1, Cbln3, Khnyn, Cpap, Parp4, Mphosph8, Btf3-ps18, Pspc1, Zmym5, 2410022M11Rik, Zmym2, Gja3, Il17d, Lats2, Gm49361,
Sap18, Mir3077, Zdhhc20, Micu2, ENSMUSG00000097303, Cab39l, Setdb2, Mtmr6, Sacs, Dleu2, ENSMUSG00000097997, ENSMUSG00000098626, Ints6, Ctsb, Trim35, 1700001G11Rik, Bnip3l, Dock5, Rhobtb2, Pdlim2, Bmp1, Fhip2b, Dmtn, Esd, Lrrc63,
Lcp1, Tpt1, Gm4285, Tsc22d1, Vwa8, Kbtbd7, Wbp4, Sugt1, Diaph3, Pibf1, Dis3, Klf12, Tbc1d4, Commd6, Uchl3, Lmo7, ENSMUSG00000053821, Mir5130, Kctd12, Cln5, Fbxl3, Mycbp2, Ednrb, Gm48970, Gpr180,
Sox21, Sox21os1, Abcc4, Dnajc3, Rap2a, Ipo5, Farp1, Stk24, Dock9, Zic2, 2610035F20Rik, Pcca, Fbxo4, Rimoc1, Gm2093, Oxct1, ENSMUSG00000087221, Ptger4, Dab2, Rictor, Lifr, Nadk2, Prlr, Amacr, Sub1,
Mtmr12, Drosha, 6030458C11Rik, Basp1, Gm5468, Myo10, Retreg1, Zfp622, Fbxl7, Trio, Cmbl, Rida, Pop1, Kcns2, Stk3, Osr2, Rnf19a, Ankrd46, Pabpc1, Ywhaz, Zfp706, Gm26766, Ncald, Ubr5, Gm49312,
Klf10, Azin1, Gm49077, Fzd6, ENSMUSG00000097875, Slc25a32, Dcaf13, Oxr1, ENSMUSG00000097232, Eif3e, Ebag9, Rad21, Taf2, Deptor, Derl1, Fbxo32, Gm15943, Klhl38, Rnf139, Gm49356, Mtss1, Trib1, Myc, Pvt1, ENSMUSG00000098998,
ENSMUSG00000099295, Cyrib, Asap1, Phf20l1, Ccn4, ENSMUSG00000091412, Ndrg1, St3gal1, Zfat, Chrac1, Ago2, Ptk2, Gm49066, Dennd3, Gpr20, Arc, Lynx1, Top1mt, Mafa, Zc3h3, Zfp623, Zfp707, ENSMUSG00000116120, Sack1h, Puf60,
Nrbp2, Plec, Grina, Spatc1, ENSMUSG00000115946, Smpd5, Oplah, Exosc4, Cyc1, Sharpin, Maf1, Mroh1, Fbxl6, Slc52a2, Slc39a4, Zftraf1, Kifc2, Ppp1r16a, Gpt, Lrrc14, Recql4, C030006K11Rik, Zfp7, Gm49527, Zfp647,
1110038F14Rik, Gm49540, Rbfox2, Cacng2, ENSMUSG00000092375, Ift27, Gm49694, Kctd17, Il2rb, Card10, Cdc42ep1, Gga1, Lgals1, Gcat, Pick1, Gm49486, Pla2g6, Maff, Tmem184b, Csnk1e, Kdelr3, Ddx17, Josd1, Sun2, Gm16576,
Cbx6, Npcd, ENSMUSG00000116125, Tab1, Mgat3, Mief1, Atf4, Sgsm3, Mrtfa, 4930483J18Rik, Xpnpep3, St13, Ep300, ENSMUSG00000080527, ENSMUSG00000103520, Zc3h7b, Tef, Aco2, Phf5a, Xrcc6, Desi1, Srebf2, Pheta2, Gm20324, A4galt,
Tspo, Samm50, Parvb, Rtl6, Prr5, Nup50, Siral2, Atxn10, Ppara, Gtse1, ENSMUSG00000089680, Brd1, Creld2, Alg12, Pim3, Trabd, 1810021B22Rik, Hdac10, Mapk12, Dennd6b, Ppp6r2, Sco2, Shank3, Cpne8, Kif21a,
Yaf2, Zcrb1, Pphln1, Ano6, ENSMUSG00000097643, Arid2, Slc38a2, Rapgef3, Asb8, Kansl2, Prkag1, Kmt2d, Gm49437, ENSMUSG00000116506, Rhebl1, Tuba1b, Tuba1c, 1700120C14Rik, Mcrs1, Fmnl3, Nckap5l, Smarcd1, Cers5, Atf1, Letmd1,
ENSMUSG00000097827, Tfcp2, Pou6f1, Gm49492, Smagp, Fignl2, Nr4a1, Krt7, Gm671, Krt79, Gm36026, Krt18, Eif4b, Spryd3, Rarg, Sp1, Pcbp2, Tarbp2, ENSMUSG00000052414, Atf7, Atp5mc2, Mir688, Hoxc13, Cbx5, Hnrnpa1,
Itga5, Zfp263, Zfp597, Naa60, Gm20695, Nlrc3, Adcy9, Glis2, Pam16, Coro7, Dnaja3, Hmox2, Cdip1, Ubald1, Eef2kmt, Pmm2, Tmem186, Carhsp1, Hapstr1, Atf7ip2, Dexi, Socs1, Rmi2, Snn, Zc3h7a,
Rsl1d1, 2610020C07Rik, Gspt1, Mir1945, Snx29, Cpped1, Parn, A930007A09Rik, Ntan1, ENSMUSG00000099314, Mpv17l, Pdxdc1, Marf1, Nde1, Prkdc, Mcm4, Cebpd, Pkp2, Yars2, Dnm1l, Fgd4, Top3b, Ppm1f, 2610318N02Rik, Mir301b,
Ube2l3, Hic2, Gm49573, Snap29, Pi4ka, Aifm3, Ccdc74a, Klhl24, Abcc5, Dvl3, Gm16618, Abcf3, Gm15760, Alg3, Eef1akmt4, Eef1ece2, Eif4g1, Clcn2, Chrd, Ephb3, Magef1, Vps8, Ehhadh, Tmem41a, Igf2bp2,
Tra2b, Etv5, Fetub, Eif4a2, St6gal1, Lpp, A230028O05Rik, Ccdc50, Mb21d2, 4632428C04Rik, Hes1, Atp13a3, Ppp1r2, Pigz, Gm49731, Senp5, Pak2, Nrros, Wdr53, Fbxo45, Pcyt1a, Tfrc, Tnk2, Zfp148, Itgb5,
Umps, Gm15829, Pdia5, Parp14, Kpna1, ENSMUSG00000086324, Iqcb1, Eaf2, Golgb1, Gm49599, Lrrc58, Gsk3b, Cox17, ENSMUSG00000095464, Arhgap31, Igsf11, 4932412D23Rik, Ccdc191, Qtrt2, Naa50, Usf3, Rmp64, Atg3, Slc35a5, Phldb2,
Plcxd2, Nectin3, Cd47, Nfkbiz, Zbtb11, ENSMUSG00000102101, Tfg, Tomm70a, Zfp654, Cggbp1, Vgll3, Rbm11, Usp25, D16Ertd472e, Mir155hg, Bach1, Tiam1, Sod1, Scaf4, Mis18a, Urb1, Eva1c, Cfap298, ENSMUSG00000116607, Synj1,
Paxbp1, 4931406G06Rik, Il10rb, A930006K02Rik, Gm49626, Gm49625, Ifnar1, Dnajc28, Son, Gart, Donson, Gm10785, Rcan1, Morc3, ENSMUSG00000116927, Chaf1b, Ripk4, Prdm15, C2cd2, Zbtb21, Scaf8, Gm21926, Tfb1m, 1700102H20Rik, Arid1b,
Synj2, Dynlt1b, ENSMUSG00000023809, Rsph3a, Gm1604a, Rnaset2a, Gm49673, Mpc1, Sft2d1, 4930506C21Rik, Gm49987, Qki, Map3k4, 4732491K20Rik, Wtap, Sod2, ENSMUSG00000085705, Afdn, Tcte2, Gm49936, Chd1, Rgmb, Lnpep, Gm50433, 6330415G19Rik,
Zfp213, Pkmyt1, Paqr4, Srrm2, Gm50071, Pdpk1, Amdhd2, Ccnf, Abca3, Rab26, ENSMUSG00000117423, Pkd1, Tsc2, Nthl1, Nherf2, Zfp598, Noxo1, Gfer, Rps2, Snora64, Snora78, ENSMUSG00000090101, Meiob, Spsb3, Nubp2,
Mapk8ip3, Jpt2, Ift140, Cramp1, Telo2, Tsr3, Gnptg, Sox8, Cerox1, Lmf1, Gng13, Stub1, Rab40c, Pigq, Capn15, 1700022N22Rik, Pgap6, Axin1, Fam234a, Luc7l, Dusp1, Ergic1, Crebrf, Bnip1, Phf1,
Cuta, Ggnbp1, Bak1, Itpr3, Lemd2, BC004004, Mtch1, ENSMUSG00000117575, Gm26885, Pim1, Tmem217b, Tbc1d22b, Tmem217, Gm28052, Rnf8, ENSMUSG00000098374, ENSMUSG00000117376, Cmtr1, Ccdc167, ENSMUSG00000117434, Zfand3, Gm50019, Btbd9, Gm50240, Glp1r,
Abcg1, Wdr4, Gm50103, Pknox1, ENSMUSG00000093323, Gm50455, Brd4, Gm26549, Akap8, Wiz, ENSMUSG00000084600, Zfp414, Tnfrsf21, Slc25a27, Cyp39a1, Enpp4, Nfkbie, Hsp90ab1, F630040K05Rik, Vegfa, Gtpbp2, Polh, Xpo5, Tjap1, Dlk2,
Abcc10, Zfp318, Ttbk1, Srf, Ptk7, Mrpl2, Klc4, Cul7, Mea1, Klhdc3, Cnpy3, Pex39, Ubr2, AI661453, Cimip3, Taf8, Ccnd3, Gm20517, Bysl, Med20, Tomm6, Frs3, Gm21981, Tfeb, Dazl,
Tbc1d5, Rab5a, Mpnd, Sh3gl1, Chaf1a, Hdgfl2, Tnfaip8l1, Mydgf, Plin3, Uhrf1, Kdm4b, Ptprs, Safb2, Safb, Ranbp3, Rfx2, Crb3, Gpr108, Trip10, Efna5, Fbxl17, Fer, A930002H24Rik, Pja2, Man2a1,
Vapa, Ralbp1, Washc1, Rab12, Ptprm, Arhgap28, Epb41l3, Akain1, ENSMUSG00000096988, Gm20703, Tgif1, Myl12a, Gm49909, Lpin2, Smchd1, Ndc80, Mettl4-ps1, Spdya, Birc6, Fam98a, Cebpz, Ndufaf7, Cdc42ep3, Gm17315, Srsf7,
Ttc39d, ENSMUSG00000117446, Zfp36l2, Six3os1, ENSMUSG00000099332, Six2, Rhoq, Socs5, Mcfd2, Ttc7, 4833418N02Rik, Calm2, ENSMUSG00000117361, Msh6, Fbxo11, Mettl4, 2700099C18Rik, Crem, Gm6225, Bambi, Map3k8, 4833419F23Rik, Gm50096, Jcad, Svil,
Zfp438, Arhgap12, Kif5b, ENSMUSG00000117519, Mkx, ENSMUSG00000117356, Mpp7, Ccny, Thoc1, Rock1, Greb1l, Esco1, Snrpd1, Rbbp8, Gm50069, Npc1, Ankrd29, Ttc39c, Gm50063, Cabyr, Osbpl1a, Gm49970, Ss18, Taf4b, Kctd1,
Dsc2, Dsg2, B4galt6, Trappc8, Rnf138, Garem1, Mapre2, ENSMUSG00000086287, Zfp397, Ino80c, Pik3c3, Lims2, Bin1, ENSMUSG00000097413, Nrep, Gm10549, Fam13b, Brd8, Kif20a, Cdc25c, ENSMUSG00000097755, Fam53c, Egr1, Hspa9, Ctnna1,
Sil1, Gm50149, Snhg4, Matr3, Cxxc5, ENSMUSG00000100320, Gm41693, Pura, Cystm1, Hbegf, Ankhd1, Slc35a4, Apbb3, Zmat2, Diaph1, Hdac3, Rell2, Pcdh1, Pcdh12, Rnf14, Gm23205, Gnpda1, Ndfip1, Spry4, ENSMUSG00000118257,
Arhgap26, Nr3c1, Yipf5, Rbm27, Gm4013, Dcp2, Kcnn2, Trim36, ENSMUSG00000103616, Fem1c, Eif1a, Ap3s1, Atg12, Commd10, ENSMUSG00000117588, Dmxl1, Snx2, Ppic, Prdm6, Cep120, Phax, Aldh7a1, Lmnb1, Slc12a2, Synpo,
Ndst1, Pdgfrb, Csf1r, Gm26403, Hmgxb3, Slc26a2, Csnk1a1, Grpel2, 1500015A07Rik, Sh3tc2, Adrb2, Gm9949, Apcdd1, Gm50128, Napg, Fech, Nedd4l, ENSMUSG00000114210, Malt1, Sec11c, Lman1, Chmp1b, Gm50169, Mppe1, Tubb6,
Afg3l2, Ptpn2, Seh1l, Gm26910, Cep192, 4930549G23Rik, Ccdc68, 4930503L19Rik, Stard6, Poli, Mbd2, Mex3c, Smad4, Mapk4, Gm9925, Myo5b, Acaa2, ENSMUSG00000088689, Gm23119, Rpl17, Gm23301, Snord58b, BC031181, Gm50313, 2010010A06Rik,
Smad7, Gm20544, Ctif, Smad2, Ark2n, ENSMUSG00000056682, Haus1, Atp5f1a, Epg5, Setbp1, Adnp2, Rbfa, Naa12, Slc66a2, Nfatc1, Atp9b, Zfp236, Gm10524, Zfp516, Ptgr3, Cndp2, Socs6, Mrpl21, Ighmbp2, Lrp5,
ENSMUSG00000117739, Chka, ENSMUSG00000082848, Tcirg1, Aldh3b2, Doc2g, Ankrd13d, Grk2, Pcx, Lrfn4, Top6bl, Rbm4b, Rbm14, Gm21992, Actn3, Zdhhc24, Dpp3, Slc29a2, Rin1, LOC132660285, Yif1a, Cnih2, Klc2, ENSMUSG00000117710, Pacs1,
Sf3b2, Gm50203, Catsper1, Tsga10ip, Efemp2, Cfl1, Ap5b1, Kat5, Rela, Sipa1, Fam89b, Scyl1, ENSMUSG00000043488, Neat1, ENSMUSG00000098986, Dpf2, Gm42067, Cdc42ep2, Capn1, Tm7sf2, Cdca5, Zfpl1, Sac3d1, Snx15, Arl2,
Atg2a, Ehd1, Gm14963, Men1, Map4k2, Sf1, ENSMUSG00000079467, ENSMUSG00000052188, Rps6ka4, Esrra, Gpr137, Bad, Plcb3, Fkbp2, Vegfb, Otub1, Rcor2, Zfta, Rtn3, Slc3a2, ENSMUSG00000108414, Gm25855, Tmem179b, Ubxn1, Ints5,
Ganab, Eml3, Rom1, Eef1g, Asrgl1, ENSMUSG00000024658, Incenp, ENSMUSG00000118100, Gm50324, Fth1, Rab3il1, Fads3, Fads2, Myrf, Dagla, Syt7, Sdhaf2, Cpsf7, Tmem216, Ddb1, Tkfc, A430093F15Rik, Tmem132a, Prpf19, Stx3,
Patl1, Osbp, Cep78, C130060C02Rik, Gnaq, Vps13a, ENSMUSG00000046388, Gcnt1, Carnmt1, Zfand5, Cemip2, 2410080I02Rik, Klf9, Smc5, Gm41821, Tjp2, Fxn, Pip5k1b, ENSMUSG00000117979, Zng1, Dock8, D930032P07Rik, Glis3, Cdc37l1, Insl6,
Plgrkt, Ric1, A930007I19Rik, Brd10, Gm50373, Uhrf2, Sgms1, Sgms1os1, Minpp1, Gm54639, Papss2, Rnls, Kif20b, Gm32081, Pcgf5, Gm47735, Hectd2, Tnks2, Btaf1, Hhex, Gm38345, Exoc6, Cep55, ENSMUSG00000069554, Ffar4,
Fra10ac1, Slc35g1, Tbc1d12, Hells, Tctn3, Entpd1, Zfp518a, Mir8092, Tm9sf3, Lcor, Arhgap19, Mms19, Ubtd1, Avpi1, Zfyve27, R3hcc1l, Loxl4, Pyroxd2, Got1, Slc25a28, BC037704, Entpd7, Gm24400, Dnmbp, Chuk,
Scd1, Pax2, Slf2, Sema4g, Lzts2, Sfxn3, Btrc, ENSMUSG00000114673, Oga, Hps6, Ldb1, Pprc1, Nfkb2, 4833438C02Rik, Cuedc2, Slc68a1, Actr1a, Sufu, Wbp1l, Cnnm2, Taf5, Neurl1a, Sh3pxd2a, Stn1, Slk,
Sfr1, Mir8090, ENSMUSG00000092966, Itprip, Xpnpep1, Add3, Smndc1, ENSMUSG00000117768, Smc3, Rbm20, Pdcd4, Shoc2, Bbip1, Adra2a, Tcf7l2, Casp7, Ccdc186, Ablim1, Atrnl1, Pdzd8, Cacul1, ENSMUSG00000092655, Nanos1, Eif3a, Dennd10,
Prdx3, Grk5, Fam171a1, Nmt2, Optn, Proser2, Usp6nl, ENSMUSG00000118578, Taf3, Sfmbt2, Pfkfb3, Gm37975, Fbh1, Itga8, E030013I19Rik, Rsu1, Gm13270, Vim, Hacd1, Stam, Stamos, Arl5b, Nsun6, ENSMUSG00000086340, Mllt10,
Commd3, Bmi1, Otud1, Arhgap21, Gm13375, Enkur, Thnsl1, Pdss1, ENSMUSG00000069136, Yme1l1, Mastl, Psd4, Ehmt1, Arrdc1, Pnpla7, Mrpl41, Nsmf, ENSMUSG00000092845, Nrarp, Tubb4b, Tprn, Uap1l1, Paxx, Edf1, Rabl6
